# nicotinamide nucleotide metabolic process

Organism: Dictyostelium discoideum
Source: Gene Ontology annotations
Aspect: biological process
Evidence codes: IEA electronic annotation

The chemical reactions and pathways involving nicotinamide nucleotides, any nucleotide that contains combined nicotinamide.

Genes annotated directly (1):
- DDB_G0290799 (uncharacterized protein family, carbohydrate kinase-related): involved in, IEA

Further genes annotated to more specific terms (41):
DDB_G0269046, DDB_G0272048, DDB_G0272224, DDB_G0280831, DDB_G0281523, DDB_G0283951, DDB_G0285539, DDB_G0288757, DDB_G0292442, enoA, enoB, fba, g6pd-1, g6pd-2, glk, gnd, gpdA, gpi, gpmA, haao, idhC, idhM, kmo, kynu, mcfO,
mdhA, mdhB, mdhC, nadsyn1, naprt, pfkA, pgkA, pgl, pyk, qprt, rpe, rpiA, tal, tkt-1, tkt-2, tpiA

Identifier: GO:0046496
Synonyms: nicotinamide nucleotide metabolism
Parent terms: is a nucleotide metabolic process; is a pyridine-containing compound metabolic process
Child terms with annotated genes: glycolytic process (13); NADP+ metabolic process (16); nicotinamide nucleotide biosynthetic process (9); NAD+ metabolic process (16)
